Organism: Homo sapiens
Source: Enrichr
Each entry lists genes mapped to variants associated with a trait.

Etoposide: LOC100506098, RPL7P13, MIR548BA, SNAP25-AS1, MACC1, TRABD2B, ATP6V0E1P4
Eye: GSTM2, PRPF3, CDH23, HLA-DQB1, PABPC1L2A, PABPC1L2B
Factor VIII: LBH, VWF, SURF6, STAB2, LCLAT1, ABO, VAV2, ASIC2
Family Characteristics: IZUMO3, RPSAP53, NPM1P22, MACROD2, TUSC1, PCSK5
Fluoroquinolones: RAB31, CCDC14, RNA5SP93, EIF2S2P7, PURPL, LSP1P3
Food Hypersensitivity: AHCYP5, TP53TG1, EMCN, SSBP3-AS1, HNRNPA1P47, RHOBTB1, TALDO1P1, TMEM243
Gallbladder Neoplasms: DCC, LINC02903, CNTN4, EIF3IP1, KIAA0825, GARIN3P1, CAAP1
Gallstones: SULT2A1, ABCG8, GCKR, UBXN2B, TM4SF4, CYP7A1, ABCG5
Gambling: NUP93, PLTP, TRI-AAT11-1, XYLT1, PRKCE, DPPA2P4, ATXN1, FZD10-AS1
Gases: TMEM176A, AOC1, RPS15P6, RPL5P15, PDE4D, RPL21P59
Gaucher Disease: NTRK3, MIR3674, ADRB1, NHLRC2, CLN8
Genotype: SDK1, SLC22A24, CFAP20DC-AS1, SVIL2P, LOC101928516, ZNF438, FHIT, KALRN
Giant Cell Arteritis: HLA-DRB5, P4HA2, HLA-DRB9, PLG, MTCO3P1, MICA, HLA-DQA2
Glycosylation End Products, Advanced: ISCA2, LRFN5, PALLD, ZBTB38, MACROD2, FBXO33, MACROD2-AS1
Hashimoto Disease: SLC25A27, RNPS1P1, LOC101926934, CLNK, VAV3
Head And Neck Neoplasms: HELQ, ADH1C, ADH1B, CACNA2D1, NAA25, ADH7
Hearing: ACOD1, PA2G4P2, RPL31P39, GRM8, BTF3P11, BTBD3, SIK3, CPA6
Hearing Loss: NUCLEOLIN, F2RL2, PTPRK, IQGAP2, SNORD20, SNORA75
Hernia, Inguinal: EFEMP1, ADAMTS6, WT1, PNPT1, WT1-AS, EBF2, CWC27
Heroin Dependence: BRSK2, AOAH-IT1, HIGD1AP18, PKIA, CCDC42, RPS26P53, NPM1P18
Herpesvirus 1, Human: LINC01121, TMEM132D, CLTA, FARSB, ANTXR2
Hormone Replacement Therapy: FLT1, CYP24A1, PFDN4, PLCG2, EIF4A1P7
Hyperopia: GJD2, RBFOX1, LAMA2, RNA5SP267, MIR1233-2, TOX, LINC00554
Hypotension, Orthostatic: HMGN2P28, LRRTM1, STAR, ACTBL2, PGAM1P1, MTND4P25, PIK3AP1, LINC01600
Idiopathic Pulmonary Fibrosis: MAPT-AS1, MUC5B, TOLLIP, TERT, MUC5AC, MDGA2
Immunoglobulin A: C1GALT1C1, TNFSF15, C1GALT1, TNFSF13, MCTS1, HECW1, TNFSF12-TNFSF13
Immunoglobulin M: FXR2, TNFSF13, SENP3-EIF4A1, TNFSF12-TNFSF13, SENP3
Infertility, Male: AHCYP4, MRPS18BP2, ZFP64, HNRNPKP4, RNU7-6P, PDE3A, CRACR2A, MTHFD2P1
Inflammation: CRP, HNF1A-AS1, CRPP1, LEPR, PDE4B, RPL12P33
Interferon-beta: KRT18P63, DENND3, RNA5SP278, MIR924HG, GRHL3, HLA-DQA1, HLA-DRB1, RPL21P46
Interferons: LINC00222, ADAMTS2, INSIG2, EN1, PLIN3, TLL1
Interleukin-2 Receptor Alpha Subunit: RBM17, LOC101928080, IL15RA, IL2RA, ADK, FLJ31356, RPL32P23, RPL23AP34
Irritable Bowel Syndrome: PER2, KDELR2, PCDH15, AFG2A, HES6
Keloid: DUSP10, PRR23A, QRSL1P2, HYAL1, HYAL2, FOXL2NB, NEDD4
Keratoconus: PPP3CA, MAP3K19, LINC01233, BHLHE40, BHLHE40-AS1, GOLGA2P9, UBXN4, RAB3GAP1
Lateral Ventricles: IRX2, WDR11-DT, LINC00475, FTMT, RSL24D1P10, IRX4-DT, BEND3P2
Leiomyoma: LINC01122, LINC00485, BET1L, IGF1, LOC102724351, TNRC6B
Linguistics: TARID, HLCS, MIR34A, CRYBB1, HMGB1P10, GPR157, MEG8, LINC00588
Lip: SAP30BP, LRRTM4, SACM1L, FHIT, MRPS35P1, MRPS36P1, TRP-AGG5-1, EDAR
Lung Diseases: SLC9A3, NDUFB8P3, AGTR2, SLC6A14, CEP72, APIP, MIR4456, MUC4

Collection: PhenGenI Association 2021
